Organism: Homo sapiens
Source: miEAA, miRPathDB GO Cellular component mature

microRNAs (1):
- hsa-miR-587

microRNA set: sperm annulus
